surface epithelium of testis
Mus musculus, Alliance of Genome Resources curated wild-type expression

Identifier: EMAPA:31240
Parent terms: is a male reproductive system epithelium; is a testis epithelium
Aspect: anatomical structure

Genes expressed here (2):
- Krt14 (keratin 14): (TS28, immunohistochemistry) PMID:15922574
- Cdh3 (cadherin 3): (TS26, immunohistochemistry) PMID:8955792
